Alpha-thalassemia-X-linked intellectual disability syndrome ORPHA:847
Homo sapiens, Enrichr library Orphanet Augmented 2021

Set type: genes associated with a disease
Resource: http://www.orphadata.org/

Genes (101):
- NSD3 (nuclear receptor binding SET domain protein 3)
- KMT2A (lysine methyltransferase 2A)
- ZMYM2 (zinc finger MYM-type containing 2)
- ZNF644 (zinc finger protein 644)
- VPS13A (vacuolar protein sorting 13 homolog A)
- AKAP9 (A-kinase anchoring protein 9)
- PCM1 (pericentriolar material 1)
- ANKRD36 (ankyrin repeat domain 36)
- GCC2 (GRIP and coiled-coil domain containing 2)
- ZNF292 (zinc finger protein 292)
- USP34 (ubiquitin specific peptidase 34)
- BDP1 (BDP1 general transcription factor IIIB subunit)
- ZC3H13 (zinc finger CCCH-type containing 13)
- BOD1L1 (biorientation of chromosomes in cell division 1 like 1)
- MYCBP2 (MYC binding protein 2)
- USP47 (ubiquitin specific peptidase 47)
- KMT2C (lysine methyltransferase 2C)
- FER (FER tyrosine kinase)
- ZNF451 (zinc finger protein 451)
- CEP350 (centrosomal protein 350)
- ARID4B (AT-rich interaction domain 4B)
- CCDC171 (coiled-coil domain containing 171)
- NIPBL (NIPBL cohesin loading factor)
- NCOR1 (nuclear receptor corepressor 1)
- ARID2 (AT-rich interaction domain 2)
- ASH1L (ASH1 like histone lysine methyltransferase)
- MBD5 (methyl-CpG binding domain protein 5)
- MAN1A2 (mannosidase alpha class 1A member 2)
- TRIP11 (thyroid hormone receptor interactor 11)
- NEMF (nuclear export mediator factor)
- TOGARAM1 (TOG array regulator of axonemal microtubules 1)
- SENP6 (SUMO specific peptidase 6)
- BRWD1 (bromodomain and WD repeat domain containing 1)
- ZNF148 (zinc finger protein 148)
- UBR1 (ubiquitin protein ligase E3 component n-recognin 1)
- RALGAPA1 (Ral GTPase activating protein catalytic subunit alpha 1)
- VPS13C (vacuolar protein sorting 13 homolog C)
- CHD6 (chromodomain helicase DNA binding protein 6)
- CHD9 (chromodomain helicase DNA binding protein 9)
- TBC1D32 (TBC1 domain family member 32)
- APC (APC regulator of Wnt signaling pathway)
- PPP1R12A (protein phosphatase 1 regulatory subunit 12A)
- THOC2 (THO complex subunit 2)
- KAT6B (lysine acetyltransferase 6B)
- MYO9A (myosin IXA)
- SCAPER (S-phase cyclin A associated protein in the ER)
- GOLGB1 (golgin B1)
- PHF3 (PHD finger protein 3)
- NEK1 (NIMA related kinase 1)
- MGA (MAX dimerization protein MGA)
- ANKRD26 (ankyrin repeat domain 26)
- CASP8AP2 (caspase 8 associated protein 2)
- RO60 (Ro60, Y RNA binding protein)
- ANKRD12 (ankyrin repeat domain 12)
- ZNF638 (zinc finger protein 638)
- SETD2 (SET domain containing 2, histone lysine methyltransferase)
- VPS13B (vacuolar protein sorting 13 homolog B)
- TAOK1 (TAO kinase 1)
- EEA1 (early endosome antigen 1)
- CCDC144BP (coiled-coil domain containing 144B, pseudogene)
- RIF1 (replication timing regulatory factor 1)
- ERCC6L2 (ERCC excision repair 6 like 2)
- RSF1 (remodeling and spacing factor 1)
- RUFY2 (RUN and FYVE domain containing 2)
- BIRC6 (baculoviral IAP repeat containing 6)
- PBRM1 (polybromo 1)
- CEP295 (centrosomal protein 295)
- BAZ2B (bromodomain adjacent to zinc finger domain 2B)
- MIPOL1 (mirror-image polydactyly 1)
- ANKRD36B (ankyrin repeat domain 36B)
- UBE3A (ubiquitin protein ligase E3A)
- KIF3A (kinesin family member 3A)
- JMJD1C (jumonji domain containing 1C)
- CEP290 (centrosomal protein 290)
- SHPRH (SNF2 histone linker PHD RING helicase)
- KPNA5 (karyopherin subunit alpha 5)
- RB1CC1 (RB1 inducible coiled-coil 1)
- BPTF (bromodomain PHD finger transcription factor)
- CEP162 (centrosomal protein 162)
- ATRX (ATRX chromatin remodeler)
- PHIP (PHIP subunit of CUL4-Ring ligase complex)
- TTC3 (tetratricopeptide repeat domain 3)
- HELZ (helicase with zinc finger)
- INTU (inturned planar cell polarity protein)
- SREK1 (splicing regulatory glutamic acid and lysine rich protein 1)
- RPAP2 (RNA polymerase II associated protein 2)
- REV3L (REV3 like, DNA directed polymerase zeta catalytic subunit)
- BBX (BBX high mobility group box domain containing)
- SCAI (suppressor of cancer cell invasion)
- CPLANE1 (ciliogenesis and planar polarity effector complex subunit 1)
- MINDY2 (MINDY lysine 48 deubiquitinase 2)
- HACE1 (HECT domain and ankyrin repeat containing E3 ubiquitin protein ligase 1)
- PDS5B (PDS5 cohesin associated factor B)
- BRD10 (bromodomain containing 10)
- TNRC6B (trinucleotide repeat containing adaptor 6B)
- BLTP1 (bridge-like lipid transfer protein family member 1)
- ARID4A (AT-rich interaction domain 4A)
- PIK3C2A (phosphatidylinositol-4-phosphate 3-kinase catalytic subunit type 2 alpha)
- GOLGA4 (golgin A4)
- RBM41 (RNA binding motif protein 41)
- ANKRD36C (ankyrin repeat domain 36C)
